Factor: GATAD2A (GATA zinc finger domain containing 2A)
Organism: Homo sapiens
Source: ChIP-Atlas target genes
Method: ChIP-seq peaks within 1 kb of the transcription start site, averaged over public experiments; at most 1,000 genes are listed

Genes ranked by mean peak score (1000):
MTRNR2L2, MTRNR2L8, TDRD7, H4C12, H4C11, H4C4, PGK1, H4C3, NPAS4, H4C15, H4C14, H4C2, H4C8, H2BC4, ZNF555, GBA1, H4C5, XKR7, H2AC6, IQSEC3, RAB14, GSN, KCTD18, INTS12, GSTCD,
KANSL3, FAF2, STX16, MTF2, NOTCH2NLC, DNAJC5, IRF9, P4HA1, H4C13, RGPD2, RGPD1, MED23, POLR2J3, IL15RA, LRRC37A3, CDK5RAP1, C2, NME1-NME2, NME1, DPY19L4, AURKAIP1, HTR5A, GSTA4, SLC45A4, GFOD1,
TIPARP, TANK, ENOSF1, NDUFS7, SULT1A4, SULT1A3, GLRA1, LARP1, TTI2, TOP3B, SSBP1, VNN3P, LRRC59, KIFC3, COX16, ATAD3A, AJUBA, GTF3C3, FAM227B, DTWD1, FBXO4, S100A2, MTDH, HAL, MMAA,
RAB37, NGEF, CELSR3, MRPL44, GLI4, SF3A3, PGAM5, RPS29, NFKBIA, TTC31, TRIB1, ANKRD40, DRG2, METTL9, UTP14C, TMEM242, CCDC107, ASF1A, CAMTA1, WASHC2C, TTLL4, CCR6, L1CAM, ZNF391, NDUFS3,
KBTBD4, PAFAH2, CTNNB1, IL1RN, INTS5, VPS9D1, WDR74, TTC3, PAXBP1, HNRNPH1, NOTCH2NLA, SLC39A13, PGC, HP, PLEKHM3, SMG8, NOXA1, RCL1, CCNC, CYB5R4, RGPD8, RGPD5, PARP2, SCAND1, BLCAP,
TRIM74, TMEM248, CPLX2, RGPD6, ZNF77, IPO4, LOC110384692, C4B_2, C4B, C4A, NDUFAF4, KLHL32, H2BC13, H2AC13, DSTYK, NDUFC2-KCTD14, NDUFC2, C3orf86P, SEPTIN9, TMEM170B, JRK, DCP1A, HPR, NRL, DCAF11,
MIA2, STAT3, SEC24B, NUF2, CCDC88A, INO80, TRIP4, WTAP, SOD2, TRAPPC9, CCDC106, COMMD2, GRB7, G6PC1, ANKRD12, RABGGTA, ZNF629, TACO1, SLC7A5, ARHGEF12, DCAF10, CALR, CRYBG1, CA5A, MIPOL1,
UTP3, RTKN, PCK1, RPS7, NEURL2, CTSA, RPS8, TATDN3, NSL1, FBRS, SVIL, SMARCD2, RPL27, FAAP20, BAIAP2, ADGRG3, CHN2, PEX3, ADAT2, AARS2, AAR2, USPL1, HMGB1, EBAG9, CBS,
RHBDD1, RBBP5, POLR3E, COPS7B, MOB4, FGA, ZC3H4, SLC35A4, NDUFAF1, APBB3, FAM228B, BACC1, MTIF2, BARHL1, PIP5K1A, PRMT5, NLRC4, ZNF623, SF3B6, RUVBL2, GYS1, AHSG, ACSL5, FOXA2, ACSL1,
ZNF786, VTA1, TAGLN2, NMBR, NBN, MRPL40, HIRA, FLOT1, PRRC2B, FRMD3, GTF2H2C, TEFM, ERCC4, BLOC1S5, MBNL2, WDR11, AP3S2, MAFA, ANGPTL8, ZKSCAN4, PIEZO1, CDC73, TNFSF4, CSTF1, AURKA,
SEC14L4, CDK11A, KDM1A, ASMTL, FRA10AC1, PHIP, CFB, FAHD2A, SLC24A1, INTS14, ANKS4B, PIWIL2, H2BC12, H2AC12, RIN1, ZNF572, GTPBP10, SCRIB, NR1H3, SPATA2, ATXN2L, RNF187, DNAJC11, DCP1B, TAS1R1,
NOL9, CCR7, PUS10, PEX13, VAMP5, NRSN2, FAM117B, WASHC5, NSMCE2, AGT, H2BC14, H2AC14, MRPS23, EIF4A1, G6PC3, LONP2, ADRM1, ABCC11, HSD17B11, TXLNA, PRKAB2, CHD1L, TBL1X, CRKL, CPSF1,
GOT2, FUT5, DDX18, CX3CL1, ACP2, TIMM17A, TCF12, OSBPL6, ZNF783, GTF2H2, JAML, GTF2H2C_2, ARSB, PRM1, PACSIN2, CPPED1, USP54, UCHL5, RO60, RCOR3, PSMD3, NFILZ, SLC39A3, RPL38, IQGAP2,
TMEM161B, GDAP1L1, SLC25A45, COX20, EDC4, D2HGDH, F11, IRS1, NOL7, TEAD1, RING1, H3C3, PPARGC1A, NELFB, MET, GLTPD2, CBFA2T2, NHLRC1, NADK2, SIRT5, ZNF292, KXD1, RBM28, RANBP2, ZNF341,
HPCAL1, EXOC2, BDH1, ZBTB45, PARL, CCDC59, ZNF608, ZNF398, H4C16, HMGN4, EEF2K, RBM45, GFUS, NDUFAF5, ESF1, ABCC6, TK1, RFFL, CCAR2, FNDC4, WDR36, PPP1CB, DHDDS, TRIM50, ARHGAP24,
SMIM30, EPB41L4B, CUEDC1, KIAA1586, TMEM167B, SLC7A6, RNF19A, RNF149, MRPL39, COL21A1, TCAF2, CHGB, MIS18BP1, KLHL20, ZKSCAN2, PRAME, TIGD2, OBSL1, NOTCH2, INHA, SLC51B, FAM133B, MIEN1, H2AC19, H2AC18,
HPN, AGK, ARHGEF10L, MITD1, DNAJB12, PSMD9, HPD, TBC1D22A, TSLIG3B, ABT1, PPARD, CYP8B1, NPPB, DGKD, GOLGA7, ASAH1, AIG1, MRPL16, RPL37, RAD52, STX18, OPA1, HECTD1, STMN3, GINS1,
MRPS16, GATAD2A, PLS1, F2, TM7SF2, KPNA7, ZNF165, SLC22A23, SCAP, GREB1, ACY1, BNIP1, SLC9D1, SAXO2, RASSF10, EFL1, DCUN1D2, NEK2, PPP2CB, UGGT1, NUP54, ETV4, SECISBP2L, NFE2L2, BEND3,
TOMM40, RRP15, KHDRBS1, SLAIN2, SEC14L1, NR0B2, DHX8, ASB6, APOM, MARCHF4, ACCS, MRPS18C, HELQ, POFUT3, ASGR2, TFR2, SPINK1, NBPF1, TVP23B, LSM2, DHRS4, CRLS1, ZNF212, USP4, PPCDC,
TIGD1, EIF4E2, UAP1, SORT1, TMEM259, TBL3, MYADM, MDP1, STAT1, MRPL1, HNF1A, CFAP20, ZNF425, PTP4A1, KIF3B, AGMAT, ZNF558, UNC93A, OTUD1, GINS3, TMEM170A, ATXN7L1, AXL, BRWD1, PKD1,
GNG4, HIBCH, TAF3, TTC39C, SPATC1L, ZC3H6, SLC25A21, GALK2, TBC1D19, TCIRG1, SNAP25, MRPS31, DGAT1, ADAP1, EIF2B3, PTPN4, VIRMA, SKIC2, NELFE, RNF39, EXOC3L4, STAT5B, ACOX2, AIP, ZSCAN12,
C4BPB, VPS33A, NECAP2, MAL2, DHRS13, NEU4, SRARP, DAAM1, AHCY, THAP9, SEC31A, SLC25A51, DDX1, ZCCHC3, PSMF1, NDUFAB1, NAGA, FOXJ3, ANKRD1, LOC388282, HINT3, MST1, POLDIP3, FRRS1L, SH3PXD2A,
CFAP418, NRSN1, HEMK2, RGL1, NFE2, ARPC5, NDUFB7, CERCAM, THEM4, DMAP1, FGD4, CWC25, SHANK2, LAMTOR5, COBLL1, ACBD4, DNMT3A, PKP4, HPX, DLC1, LDAH, INO80B, FABP6, CUL9, C8A,
TMEM101, F12, C1QTNF6, MFF, SARDH, NKD1, ARRB1, ZNF44, TSSC4, LZTS3, ATP5MC2, ANP32E, SH3GL1, RPL5, CDC14B, SREBF2, GCKR, UGT2B10, MNAT1, CDIPT, VTN, TRIM44, SARM1, PPM1H, YTHDF2,
FITM2, FBXO48, CYBA, APLF, UGT2A3, TMEM41A, LCAT, NDUFAF6, DSCC1, POLG, LCK, IFT38, NAB2, DEAF1, CDT1, TMEM140, PIKFYVE, WNK4, USP30, TSFM, PTK6, COX7A2, RAB5IF, TSLIG3A, COPS4,
ACIN1, NSUN4, OMA1, HUS1, DAB1, PLEKHG2, IFRD1, SEC23A, TMEM222, TMEM98, SMG7, IFT46, SDHAF3, LMO7, VPS25, RAB17, IL32, COPS2, TP53I3, ABHD16A, SAR1B, ANKRD36C, PPP6R1, HNMT, KRTAP3-1,
E2F6, RNF213, MRPS33, TOMM22, SLC25A10, PDK2, ANO6, SLC44A1, PCK2, UBAP2, SAA4, KNL1, IFT56, LAMP1, CLDN14, NEIL3, LSG1, HEXIM1, MRPL21, IGHMBP2, EPHA10, TMEM9, POP7, KRT8, CCNL1,
ATXN7L2, TF, ZNF639, SUPT7L, SLC4A1AP, FNTA, COMT, SCFD1, GAMT, DNAJC22, ZNF76, ZNF57, ZNF554, JAK2, POLR1H, EIF2D, AKAP1, RBBP8NL, SH3RF2, DGCR8, ZMPSTE24, RRM2B, HGD, CUL7, ADPRS,
RTN4, LDLRAD4, TMC7, RHOJ, DSP, OSMR, NCOA7, ATP7B, ALG11, UBFD1, KPNA5, EARS2, ARL6IP1, ZSCAN25, TINAGL1, SULT2A1, SRI, ZSCAN30, C17orf75, TM4SF5, STAT6, PDE4C, ABCD3, NUS1, ZC3H15,
EIF1AD, BANF1, ADGRL1, ZC3HC1, SLC35A1, SERPINA11, SCARB1, CDK11B, ADPRHL1, HDAC2, CARD9, TTC39A, TRAF6, ROBO3, RAG1, PCYT2, NOTCH2NLB, KATNA1, THTPA, EEIG1, CLGN, ATF6, ASB1, HIGD1A, NAT8,
APOA5, ADAMTS17, SLC18B1, TMEM65, TDP2, PRKCE, H3C2, ACOT13, TSEN15, RTL10, GPN3, GNB1L, FAM216A, LHFPL5, H2BC8, H2AC8, FAM107B, PDHB, MRPL58, NUTM1, NOP10, RRAS, PLAAT5, APOB, SLC33A1,
NUFIP2, MBTPS2, TTC21B, KLHDC8B, RIMBP3C, RIMBP3B, EXD2, ARHGEF17, ZNF410, TRA2B, KRT18, F7, DENND2B, STK40, SNRPB, VILL, NUDT15, HIKESHI, GALNT11, BRD7, HID1, FBXO33, CDIP1, ACSM1, SRFBP1,
HEXA, TGFBR2, POLR3H, UQCC1, MTHFD2L, EPM2A, ORAI3, SNRNP70, PTCHD4, HIF1AN, AMZ2, CLTCL1, BMS1, ZNF444, UBE2Q1, RAD54L2, ZNF596, DR1, NEMF, SMAD7, MRPS10, EFR3A, CASP8, ZNF746, C2CD5,
UBA52, SMIM8, SELENOH, INO80C, ZNF461, LOX, H4C9, ANPEP, NLE1, DAGLB, SELENOP, TMT1B, CALD1, C3, VWA7, MAPK14, SVOP, SIRT4, HIRIP3, FASTKD1, TRDMT1, RMND1, DCPH1, POLR2C, ACOT7,
RHOH, UBOX5, FASTKD5, TJAP1, CIDEC, NUP155, EXO5, CSTPP1, B3GAT3, N4BP2L1, MYDGF, MTERF1, ISOC1, TNS1, PKLR, MGST2, GALK1, FBXO17, FKBP7, ESYT2, DDX39B, SIAH1, IFNGR1, DYNLT4, PFKM,
BTBD19, SLC25A24, HDDC2, EVI5, P2RX6, NFATC4, CES1, PIGL, HIBADH, CEP120, ARID5B, YARS1, SRXN1, S100PBP, REP15, GFM1, PPIP5K2, PELP1, GIN1, STX4, MOB3A, METTL21A, IZUMO4, SPAST, RPTOR,
IL1RAP, ZNF843, PTRHD1, PPP1R3D, FAM217B, CENPO, ZNF3, TUT1, SH3BP4, PDE4A, MEIS1, LGR5, EEF1A1, CRB1, SERPINF1, MAML3, PYCR3, ATP5MJ, MOGAT3, DHX36, ARHGAP45, ST6GALNAC6, KCTD5, IBTK, SLCO2B1,
RALGAPA1, CILK1, PAK1IP1, GCLC, FAM149B1, ECD, DOP1B, C6orf52, STEAP2, NUP214, NID1, AP1G2, SLC35E2A, C14orf119, ACTR3, MAP2K3, LRP10, CRYGC, REX1BD, PRODH2, LTV1, KCTD3, DMTN, CIZ1, HIC2,
FAM186A, DCLRE1B, AP4B1, RNGTT, GLT8D1, RBSN, IL27, DUS2, DDX28, BUD13, EPRS1, TNFRSF21, SLC35D1, MRM3, GLOD4, ACY3, TAB1, NQO2, HIP1, CPVL, HES3, ALKBH3, OSBPL7, GTF2H4, DNPEP,
SNRPB2, MTA3, MRPL3, GAL3ST4, SSNA1, FADS2, ANAPC2, JMJD1C, H2BC17, H2AC17, ZNF593, TIMM13, C1orf232, ZNRF3, RAD50, PCM1, DDC, CYREN, CCN2, ATG16L1, YBEY, SNRPC, SETDB1, MCM3AP, ASXL1
